microtubule depolymerization
Drosophila melanogaster, Gene Ontology annotations

The removal of tubulin heterodimers from one or both ends of a microtubule.

Identifier: GO:0007019
Synonyms: microtubule disassembly; microtubule shortening
Parent terms: is a microtubule polymerization or depolymerization; is a protein depolymerization; is a supramolecular fiber organization
Child terms with annotated genes: plus-end specific microtubule depolymerization (1)
Aspect: biological process
Evidence codes: IBA biological aspect of ancestor; IDA direct assay; IMP mutant phenotype

Genes annotated directly (6):
- Klp67A (Kinesin-like protein at 67A): involved in, IMP PMID:15958489; IBA
- atl (atlastin): involved in, IMP PMID:19341724
- stai (stathmin): involved in, IBA
- kat80 (katanin 80): involved in, IBA
- Kat60 (Katanin 60): involved in, IDA PMID:21378981
- Klp10A (Kinesin-like protein at 10A): involved in, IMP PMID:15958489
